Organism: Bos taurus
Source: Gene Ontology annotations
Aspect: biological process
Evidence codes: IBA biological aspect of ancestor; IEA electronic annotation; ISS sequence or structural similarity

Genes annotated directly (7):
- ELOF1 (elongation factor 1): involved in, ISS; IEA
- ERCC3 (ERCC excision repair 3, TFIIH core complex helicase subunit): involved in, ISS; IEA
- ERCC6 (ERCC excision repair 6, chromatin remodeling factor): involved in, IBA; IEA
- ERCC8 (ERCC excision repair 8, CSA ubiquitin ligase complex subunit): involved in, IEA; ISS; IBA
- POLR2I (RNA polymerase II subunit I): involved in, IBA
- UVSSA (UV stimulated scaffold protein A): involved in, ISS; IBA
- XAB2 (XPA binding protein 2): involved in, IEA

GO term: transcription-coupled nucleotide-excision repair
The nucleotide-excision repair process that carries out preferential repair of DNA lesions on the actively transcribed strand of the DNA duplex. In addition, the transcription-coupled nucleotide-excision repair pathway is required for the recognition and repair of a small subset of lesions that are not recognized by the global genome nucleotide excision repair pathway.
Identifier: GO:0006283
Synonyms: TC-NER; transcription-coupled NER; transcription-coupled repair
Parent terms: is a nucleotide-excision repair
